# glycine catabolic process

Organism: Saccharomyces cerevisiae S288C
Source: Gene Ontology annotations
Aspect: biological process
Evidence codes: IEA electronic annotation; IMP mutant phenotype; NAS non-traceable author statement

The chemical reactions and pathways resulting in the breakdown of glycine.

Genes annotated directly (4):
- GCV2 (glycine decarboxylase subunit P): involved in, NAS PMID:7498764; IEA
- GCV3 (glycine decarboxylase subunit H): involved in, NAS PMID:7498764; IMP PMID:9020168
- LPD1 (dihydrolipoyl dehydrogenase): involved in, IMP PMID:7498764; NAS PMID:7498764
- GCV1 (glycine decarboxylase subunit T): involved in, NAS PMID:7498764; IMP PMID:9047339; IEA

Complexes and other annotated entities (1):
- Glycine decarboxylase multienzyme complex: involved in, NAS PMID:7498764

Identifier: GO:0006546
Synonyms: glycine breakdown; glycine catabolism; glycine degradation
Parent terms: is a glycine metabolic process; is a amino acid catabolic process; is a proteinogenic amino acid catabolic process
Child terms with annotated genes: glycine decarboxylation via glycine cleavage system (4)
